# DNA catabolic process (GO:0006308)

Organism: Caenorhabditis elegans
Source: WormEnrichr library GO Biological Process 2018
Set type: genes annotated to a Gene Ontology biological process

Genes (12):
cps-6, crn-4, crn-6, dcr-1, eri-1, gen-1, lem-3, M02B7.2, nuc-1, R02D3.8, xpg-1, xrn-2
